# TBX21 (T-box transcription factor 21)

Organism: Homo sapiens
Source: TransmiR v3, ChIP-seq

Level 1: binding at a predicted promoter (307):
hsa-mir-4489, hsa-mir-6763, hsa-mir-6724-3, hsa-mir-6736, hsa-mir-10393, hsa-mir-4697, hsa-mir-3648-2, hsa-mir-3162, hsa-mir-4708, hsa-mir-4761, hsa-mir-3155a, hsa-mir-8075, hsa-mir-200c, hsa-mir-12127, hsa-mir-1284, hsa-mir-5190, hsa-mir-139, hsa-mir-10394, hsa-mir-6081, hsa-mir-1301, hsa-mir-4474, hsa-mir-603, hsa-mir-3679, hsa-mir-4310, hsa-mir-23a,
hsa-mir-4654, hsa-mir-6769b, hsa-mir-4666a, hsa-mir-10525, hsa-mir-3913-1, hsa-mir-548at, hsa-mir-5684, hsa-mir-320e, hsa-mir-6883, hsa-mir-650, hsa-mir-4795, hsa-mir-5189, hsa-mir-2861, hsa-mir-2276, hsa-mir-2682, hsa-mir-3178, hsa-mir-124-1, hsa-mir-1843, hsa-mir-4317, hsa-mir-4793, hsa-mir-4647, hsa-mir-5692c-2, hsa-mir-583, hsa-mir-1271, hsa-mir-4640,
hsa-mir-568, hsa-mir-4308, hsa-mir-4779, hsa-mir-670, hsa-mir-4751, hsa-mir-4293, hsa-mir-10399, hsa-mir-298, hsa-mir-33a, hsa-mir-6774, hsa-mir-1233-1, hsa-mir-326, hsa-mir-938, hsa-mir-181d, hsa-mir-1537, hsa-mir-3190, hsa-mir-7854, hsa-mir-3648-1, hsa-mir-564, hsa-mir-4755, hsa-mir-5188, hsa-mir-6833, hsa-mir-548u, hsa-mir-548f-3, hsa-mir-1296,
hsa-mir-6822, hsa-mir-5004, hsa-mir-24-1, hsa-mir-10397, hsa-mir-874, hsa-mir-4513, hsa-mir-6505, hsa-mir-3675, hsa-mir-635, hsa-mir-29b-2, hsa-mir-15a, hsa-mir-4492, hsa-mir-4477b, hsa-mir-5696, hsa-mir-5584, hsa-mir-3176, hsa-mir-3184, hsa-mir-4526, hsa-mir-27a, hsa-mir-3180-5, hsa-mir-11401, hsa-mir-5708, hsa-mir-6843, hsa-mir-3928, hsa-mir-4425,
hsa-mir-12114, hsa-mir-4672, hsa-mir-6132, hsa-mir-1302-2, hsa-mir-10401, hsa-mir-6863, hsa-mir-212, hsa-mir-6779, hsa-mir-5692b, hsa-mir-16-1, hsa-mir-8079, hsa-mir-146b, hsa-mir-4999, hsa-mir-4802, hsa-mir-548ay, hsa-mir-192, hsa-mir-151a, hsa-mir-6504, hsa-mir-339, hsa-mir-222, hsa-mir-4530, hsa-mir-1302-3, hsa-mir-661, hsa-mir-921, hsa-mir-3916,
hsa-mir-129-2, hsa-mir-449c, hsa-mir-4736, hsa-mir-4514, hsa-mir-4690, hsa-mir-5703, hsa-mir-4638, hsa-mir-5087, hsa-mir-548d-2, hsa-mir-3925, hsa-mir-3649, hsa-mir-6784, hsa-mir-12119, hsa-mir-1302-10, hsa-mir-6508, hsa-mir-492, hsa-mir-5698, hsa-mir-3609, hsa-mir-7-3, hsa-mir-4437, hsa-mir-5587, hsa-mir-330, hsa-mir-6529, hsa-mir-4464, hsa-mir-12122,
hsa-mir-4439, hsa-mir-4269, hsa-mir-4507, hsa-mir-6073, hsa-mir-5690, hsa-mir-449b, hsa-mir-6879, hsa-mir-6730, hsa-mir-4479, hsa-mir-10396a, hsa-mir-296, hsa-mir-4645, hsa-mir-4485, hsa-mir-1225, hsa-mir-10398, hsa-mir-92b, hsa-mir-555, hsa-mir-27b, hsa-mir-4796, hsa-mir-3960, hsa-mir-607, hsa-mir-7114, hsa-mir-4750, hsa-mir-556, hsa-mir-23b,
hsa-mir-6845, hsa-mir-9-2, hsa-mir-4669, hsa-mir-5787, hsa-mir-760, hsa-mir-4256, hsa-mir-3680-1, hsa-mir-4667, hsa-mir-3124, hsa-mir-3913-2, hsa-mir-6090, hsa-mir-4521, hsa-mir-6511a-2, hsa-mir-1303, hsa-mir-3193, hsa-mir-10395, hsa-mir-142, hsa-mir-10a, hsa-mir-6872, hsa-mir-28, hsa-mir-33b, hsa-mir-1234, hsa-mir-6770-2, hsa-mir-4522, hsa-mir-7159,
hsa-mir-6754, hsa-mir-1244-1, hsa-mir-626, hsa-let-7g, hsa-mir-6513, hsa-mir-4477a, hsa-mir-6871, hsa-mir-3613, hsa-mir-5196, hsa-mir-4496, hsa-mir-449a, hsa-mir-181c, hsa-mir-7976, hsa-mir-4265, hsa-mir-648, hsa-mir-2467, hsa-mir-4660, hsa-mir-4754, hsa-mir-3180-2, hsa-mir-24-2, hsa-mir-3660, hsa-mir-6859-2, hsa-mir-335, hsa-mir-132, hsa-mir-1972-2,
hsa-mir-4420, hsa-mir-4678, hsa-mir-6825, hsa-mir-6810, hsa-mir-371b, hsa-mir-4537, hsa-mir-4772, hsa-mir-6769a, hsa-mir-4800, hsa-mir-3180-1, hsa-mir-4440, hsa-mir-1538, hsa-mir-652, hsa-mir-548o, hsa-mir-4493, hsa-mir-6777, hsa-mir-5693, hsa-mir-8072, hsa-mir-604, hsa-mir-3927, hsa-mir-659, hsa-mir-548al, hsa-mir-4441, hsa-mir-221, hsa-mir-3135a,
hsa-mir-141, hsa-mir-219a-1, hsa-mir-3180-4, hsa-mir-4688, hsa-mir-497, hsa-mir-197, hsa-mir-4539, hsa-mir-4538, hsa-mir-582, hsa-mir-4746, hsa-mir-195, hsa-mir-4473, hsa-mir-1184-1, hsa-mir-3180-3, hsa-mir-548q, hsa-mir-548h-2, hsa-mir-639, hsa-mir-3975, hsa-mir-9-3, hsa-mir-3978, hsa-mir-6797, hsa-mir-4304, hsa-mir-3665, hsa-mir-149, hsa-mir-4687,
hsa-mir-6129, hsa-mir-29c, hsa-mir-194-2, hsa-mir-12136, hsa-mir-1183, hsa-mir-6124, hsa-mir-6724-1, hsa-mir-548j, hsa-mir-548ac, hsa-mir-4442, hsa-mir-4665, hsa-mir-8074, hsa-mir-10392, hsa-mir-6077, hsa-mir-3198-1, hsa-mir-6823, hsa-mir-6800, hsa-mir-3671, hsa-mir-6799, hsa-mir-3143, hsa-mir-3681, hsa-mir-101-1, hsa-mir-632, hsa-mir-3128, hsa-mir-619,
hsa-mir-4706, hsa-mir-7846, hsa-mir-6796, hsa-mir-1972-1, hsa-mir-5010, hsa-mir-4632, hsa-mir-759

Level 2: binding at a promoter supported by high-throughput data (361):
hsa-mir-30c-1 hsa-mir-5581 hsa-mir-1236 hsa-mir-147b hsa-mir-6748 hsa-mir-6512 hsa-mir-922 hsa-mir-186 hsa-mir-3177 hsa-mir-6070 hsa-mir-6735 hsa-mir-597 hsa-mir-4749 hsa-mir-191 hsa-mir-4315-1 hsa-mir-6803 hsa-mir-1291 hsa-mir-3181 hsa-mir-586 hsa-mir-3611 hsa-mir-3137 hsa-mir-6729 hsa-mir-544b hsa-mir-4326 hsa-mir-6857
hsa-mir-1200 hsa-mir-7847 hsa-mir-1908 hsa-mir-4720 hsa-mir-769 hsa-mir-1302-11 hsa-mir-4685 hsa-mir-4642 hsa-mir-6798 hsa-mir-638 hsa-mir-103a-2 hsa-mir-5009 hsa-mir-4323 hsa-mir-3160-1 hsa-mir-4774 hsa-mir-5697 hsa-mir-25 hsa-mir-6731 hsa-mir-548ar hsa-mir-2277 hsa-mir-6882 hsa-mir-6847 hsa-mir-3134 hsa-mir-588 hsa-mir-4744
hsa-mir-3138 hsa-mir-637 hsa-mir-22 hsa-mir-6515 hsa-mir-548p hsa-mir-3157 hsa-mir-6789 hsa-mir-6806 hsa-mir-7856 hsa-mir-1278 hsa-mir-3130-2 hsa-mir-628 hsa-mir-4506 hsa-mir-630 hsa-mir-3163 hsa-mir-4695 hsa-mir-4804 hsa-mir-1180 hsa-mir-940 hsa-mir-613 hsa-mir-558 hsa-mir-6747 hsa-mir-5187 hsa-mir-643 hsa-mir-148b
hsa-mir-550a-2 hsa-mir-647 hsa-mir-4449 hsa-mir-6865 hsa-mir-4781 hsa-mir-5695 hsa-mir-4748 hsa-mir-6837 hsa-mir-5000 hsa-mir-342 hsa-mir-6755 hsa-mir-3652 hsa-mir-4453 hsa-mir-1226 hsa-mir-3910-2 hsa-mir-3174 hsa-mir-4658 hsa-mir-548o-2 hsa-mir-6721 hsa-mir-5001 hsa-mir-548as hsa-mir-4457 hsa-mir-146a hsa-mir-1539 hsa-mir-3909
hsa-mir-3692 hsa-mir-185 hsa-mir-3140 hsa-mir-641 hsa-mir-3153 hsa-mir-5006 hsa-mir-1285-1 hsa-mir-4786 hsa-mir-3125 hsa-mir-491 hsa-mir-4512 hsa-mir-6751 hsa-mir-6869 hsa-mir-4721 hsa-mir-4482 hsa-mir-6514 hsa-mir-6516 hsa-mir-4422 hsa-mir-581 hsa-mir-1307 hsa-mir-3942 hsa-mir-324 hsa-mir-5090 hsa-mir-589 hsa-mir-4723
hsa-mir-4769 hsa-mir-6856 hsa-mir-2909 hsa-mir-1290 hsa-mir-6741 hsa-mir-6780b hsa-mir-6859-3 hsa-mir-548bb hsa-mir-6831 hsa-mir-6501 hsa-mir-6805 hsa-mir-6775 hsa-mir-6133 hsa-mir-2110 hsa-mir-3179-4 hsa-mir-933 hsa-mir-378e hsa-mir-4517 hsa-mir-7-1 hsa-mir-6864 hsa-mir-1292 hsa-mir-3677 hsa-mir-3150a hsa-mir-6812 hsa-mir-32
hsa-mir-1909 hsa-mir-640 hsa-mir-6758 hsa-mir-6854 hsa-mir-6824 hsa-mir-3115 hsa-mir-6842 hsa-mir-609 hsa-mir-4677 hsa-mir-106b hsa-mir-98 hsa-mir-548e hsa-mir-6786 hsa-mir-6783 hsa-mir-4444-1 hsa-mir-5094 hsa-mir-6802 hsa-mir-6881 hsa-mir-1293 hsa-mir-30e hsa-mir-6889 hsa-mir-423 hsa-mir-6739 hsa-mir-1281 hsa-mir-1914
hsa-mir-4745 hsa-mir-5089 hsa-mir-4480 hsa-mir-3179-1 hsa-mir-658 hsa-mir-6781 hsa-mir-140 hsa-mir-4435-2 hsa-mir-93 hsa-mir-5585 hsa-mir-4633 hsa-mir-3064 hsa-mir-6743 hsa-mir-1273c hsa-mir-6762 hsa-mir-1227 hsa-mir-6817 hsa-mir-6734 hsa-mir-6878 hsa-mir-6816 hsa-mir-4668 hsa-mir-3127 hsa-mir-5194 hsa-mir-6821 hsa-mir-590
hsa-mir-425 hsa-mir-3192 hsa-mir-3165 hsa-mir-4434 hsa-mir-7108 hsa-mir-4448 hsa-mir-4467 hsa-mir-1343 hsa-mir-6850 hsa-mir-4727 hsa-mir-6852 hsa-mir-1294 hsa-mir-454 hsa-mir-6804 hsa-mir-5091 hsa-mir-7848 hsa-mir-553 hsa-mir-103a-1 hsa-mir-4523 hsa-mir-4263 hsa-mir-943 hsa-mir-4765 hsa-mir-3607 hsa-mir-3173 hsa-mir-4438
hsa-mir-7161 hsa-mir-7706 hsa-mir-576 hsa-mir-7974 hsa-mir-4651 hsa-mir-4653 hsa-mir-6125 hsa-mir-6874 hsa-mir-6886 hsa-mir-621 hsa-mir-6848 hsa-mir-3614 hsa-mir-4641 hsa-mir-301a hsa-mir-6766 hsa-mir-593 hsa-mir-6851 hsa-mir-4315-2 hsa-mir-937 hsa-mir-4663 hsa-mir-7111 hsa-mir-625 hsa-mir-4518 hsa-mir-30d hsa-mir-6853
hsa-mir-6807 hsa-mir-6511b-1 hsa-mir-6793 hsa-mir-6771 hsa-mir-4525 hsa-mir-548aw hsa-mir-671 hsa-mir-5047 hsa-mir-6726 hsa-mir-579 hsa-mir-4771-2 hsa-mir-210 hsa-mir-26b hsa-mir-1976 hsa-mir-6728 hsa-mir-150 hsa-mir-4644 hsa-mir-3912 hsa-mir-1302-4 hsa-mir-6785 hsa-mir-1229 hsa-mir-562 hsa-mir-4714 hsa-mir-6511b-2 hsa-mir-636
hsa-mir-6859-1 hsa-mir-6862-1 hsa-mir-4511 hsa-mir-4657 hsa-mir-569 hsa-mir-6838 hsa-mir-8077 hsa-mir-939 hsa-mir-624 hsa-let-7i hsa-mir-2278 hsa-mir-1825 hsa-mir-4470 hsa-mir-6832 hsa-mir-6770-3 hsa-mir-4775 hsa-mir-4515 hsa-mir-3662 hsa-mir-3653 hsa-mir-4435-1 hsa-mir-3944 hsa-mir-21 hsa-mir-6849 hsa-mir-3940 hsa-mir-3142
hsa-mir-6733 hsa-mir-766 hsa-mir-1288 hsa-mir-1253 hsa-mir-4698 hsa-mir-6895 hsa-mir-7109 hsa-mir-6862-2 hsa-mir-3655 hsa-mir-3684 hsa-mir-30b hsa-mir-1255b-2 hsa-mir-3941 hsa-mir-3654 hsa-mir-8086 hsa-mir-4639 hsa-mir-8085 hsa-mir-6844 hsa-mir-3175 hsa-mir-4295 hsa-mir-1322 hsa-mir-6826 hsa-mir-4459 hsa-mir-1248 hsa-mir-6861
hsa-mir-3656 hsa-mir-4655 hsa-mir-4306 hsa-mir-548v hsa-mir-223 hsa-mir-4648 hsa-mir-877 hsa-mir-761 hsa-mir-1304 hsa-mir-4707 hsa-mir-3146 hsa-mir-3651 hsa-mir-6776 hsa-mir-4646 hsa-mir-6511a-1 hsa-mir-6801 hsa-mir-3657 hsa-mir-4782 hsa-mir-1273d hsa-mir-6894 hsa-mir-95 hsa-mir-762 hsa-mir-6770-1 hsa-mir-664a hsa-mir-1203
hsa-mir-5582 hsa-mir-612 hsa-mir-629 hsa-mir-580 hsa-mir-548d-1 hsa-mir-320b-2 hsa-mir-6877 hsa-let-7f-2 hsa-mir-6759 hsa-mir-3121 hsa-mir-6866
